Organism: Homo sapiens
Source: GenCC gene-disease validity submissions

Genes (1):
- DNAJB4 (DnaJ heat shock protein family (Hsp40) member B4): moderate (autosomal recessive, Ambry Genetics); strong (autosomal recessive, Labcorp Genetics (formerly Invitae)) PMID:36264506; limited (autosomal recessive, G2P) PMID:36264506

Disease: congenital myopathy 21 with early respiratory failure
Identifier: MONDO:0957224
